# positive regulation of axon extension involved in axon guidance

Organism: Rattus norvegicus
Source: Gene Ontology annotations
Aspect: biological process
Evidence codes: IBA biological aspect of ancestor; IEA electronic annotation; IMP mutant phenotype; ISO sequence orthology; ISS sequence or structural similarity

Any process that activates, maintains or increases the frequency, rate or extent of axon extension involved in axon guidance.

Genes annotated directly (7):
- Dscam (DS cell adhesion molecule): involved in, IMP PMID:18585357; IBA; IEA; ISO
- Nrp1 (neuropilin 1): involved in, IEA; ISO
- Cxcl12 (C-X-C motif chemokine ligand 12): involved in, IMP PMID:18701697
- Bmpr2 (bone morphogenetic protein receptor type 2): involved in, ISO
- Megf8 (multiple EGF-like-domains 8): involved in, ISS (occurs in trigeminal nerve; occurs in dorsal root ganglion; occurs in radial nerve; occurs in vagus nerve); ISO
- Sema5a (semaphorin 5A): involved in, IMP (occurs in habenulo-interpeduncular tract) PMID:15603739
- Vegfa (vascular endothelial growth factor A): involved in, ISO

Shown not to apply (1):
- Vegfa : involved in, ISO

Identifier: GO:0048842
Synonyms: up regulation of axon extension involved in axon guidance; up-regulation of axon extension involved in axon guidance; upregulation of axon extension involved in axon guidance
Parent terms: is a positive regulation of axon extension; is a regulation of axon extension involved in axon guidance; is a positive regulation of chemotaxis
Regulates: positively regulates axon extension involved in axon guidance
